Organism: Homo sapiens
Source: Enrichr library Rummagene kinases
Set type: gene sets mined from supplementary tables of open-access papers
Resource: https://rummagene.com/

Genes (35):
AHNAK, ALDH3A2, AQP5, CRAT, CYP39A1, CYP3A5, DNM1, FAM149A, HLF, HOXA10, HOXC6, ID4, KIT, KRT18, KRT7, LIN7B, LMOD1, MLANA, MLPH, MMP27, MSMB, MST1, MST1L, NR3C2, OBSL1,
PAIP2B, PATJ, PELI2, PLCB4, PLP1, PRODH, PRR15L, TNXA, TNXB, TRAPPC6A

Gene set: PMC3858414-NIHMS492171-supplement-1.pdf-56-FGFR2 FGFR2
Study: PMC3858414
